Organism: Homo sapiens
Source: miEAA, NPInter mature

microRNAs (11):
- hsa-miR-122-3p
- hsa-miR-125b-5p
- hsa-miR-221-3p
- hsa-miR-23a-3p
- hsa-miR-3187-5p
- hsa-miR-324-3p
- hsa-miR-326
- hsa-miR-328-3p
- hsa-miR-766-3p
- hsa-miR-769-3p
- hsa-miR-877-3p

microRNA set: PKM
